GeneRIF Biological Term Annotations
Organism: Homo sapiens
Source: Harmonizome
Statements describing functions of genes distilled from biomedical publications

HSD3B1, HSD3B2 (trilostane)
CNKSR2, INSL3 (rlf; rearranged L-myc fusion.  (NCBI Entrez Gene Database, 6018))
SLC16A6, SLC17A3 (bumetanide; A member of the class of benzoic acids that is 4-phenoxybenzoic acid in which the hydrogens ortho to the phenoxy group are substituted by butylamino and sulfamoyl groups. Bumetanide is a diuretic, and is used for treatment of oedema associated with congestive heart failure, hepatic and renal disease. (Chemical Entities of Biological Interest Ontology, CHEBI_3213))
PTK2, TP53 (p53fak)
ATM, PIK3CA (pi3kia)
AGO2, CDR1, MIR671 (mir671)
DUSP10, UGT2B15 (phytochemicals)
POLR1C, POLR1D, TCOF1 (treacher)
ABCB6, HLA-A, HLA-B, HR (universalis)
KIT, SRY, TSPY1 (gonadoblastoma; A cell type benign neoplasm that is composed_of a mixture of gonadal elements. (Human Disease Ontology, DOID_3301))
CLCNKA, CLCNKB (niflumic)
ADAMTS4, LIPG, PCSK5, PCSK9 (pc5a)
AFP, F2, GPC3, NEWENTRY (pivkaii)
B4GALNT2, UMOD (sda)
CANT1, NT5C3A (nucleotidase)
BMP2, CKAP4, TGFB1 (alginate)
CEBPA, FYN, RPS19 (s21)
CNR1, PLK1 (t210)
ITGAM, ITGB2, PLG (p2c)
CCL21, CXCL13, DCN, IL21, IL6, NOTCH2 (periductal)
CYP1A2, EGFR, MPG, PGK1, UBC, VEGFA (methanol)
ROBO3, ROBO4 (roundabout)
IL1B, IRAK1, IRAK4, MYD88 (st2825)
FZD9, MAPK7, PPARG, WNT7A (fzd)
EIF4EBP2, EIF4EBP3 (phasiii)
CD44, F5, MTHFR, NPPB, SERPINE1, SLC29A3 (vena)
ALDH2, PYY, SLC12A2 (effectsreview)
GET3, FAF1, VAPB, VCP (p97faf1)
ABCG8, APOE (campesterol)
CCND1, CYP19A1, CYP2D6, ESR2, TCL1A (anastrozole; A 1,2,4-triazole compound having a 3,5-bis(2-cyano-2-propyl)benzyl group at the 1-position. (Chemical Entities of Biological Interest Ontology, CHEBI_2704))
